# cleavage body

Organism: Homo sapiens
Source: Gene Ontology annotations
Aspect: cellular component
Evidence codes: IDA direct assay

A nuclear body that contains proteins involved in pre-mRNA 3'-end cleavage and polyadenylation, such as DDX1, CSTF2 and CPSFs, as well as the transcription factors TFIIE and TFIIF. Cleavage bodies are localized adjacent to Cajal bodies and are involved in mRNA3'-end processing.

Genes annotated directly (2):
- DDX1 (DEAD-box helicase 1): located in, IDA PMID:11598190
- CSTF2 (cleavage stimulation factor subunit 2): located in, IDA PMID:11598190

Identifier: GO:0071920
Parent terms: is a nuclear body
